Nkx-2.5 complex
Rattus norvegicus, Gene Ontology annotations

A transcription factor complex formed by two or more subunits of Nkx-2.5. Nkx-2.5 is an evolutionary conserved transcription factor important for the specification and differentiation of cardiomyocytes during heart development. It is also required for spleen development. It binds DNA either as a monomer, or a homodimer, or a heterodimer complex to activate or inhibit expression of genes.

Identifier: GO:1990664
Parent terms: is a RNA polymerase II transcription regulator complex
Aspect: cellular component
Evidence codes: ISO sequence orthology

Genes annotated directly (1):
- Nkx2-5 (NK2 homeobox 5): part of, ISO
